Organism: Homo sapiens
Source: Harmonizome dataset HMDB Metabolites of Enzymes
Set type: metabolite
Association: protein-metabolite associations by manual literature curation
Measurement: association by literature curation

Genes (80):
- PLTP (phospholipid transfer protein)
- PLA1A (phospholipase A1 member A)
- PIGG (phosphatidylinositol glycan anchor biosynthesis class G (EMM blood group))
- PTDSS1 (phosphatidylserine synthase 1)
- PLCD4 (phospholipase C delta 4)
- PTDSS2 (phosphatidylserine synthase 2)
- CAVIN2 (caveolae associated protein 2)
- PIK3C3 (phosphatidylinositol 3-kinase catalytic subunit type 3)
- PIGC (phosphatidylinositol glycan anchor biosynthesis class C)
- PLCB2 (phospholipase C beta 2)
- ATP8A1 (ATPase phospholipid transporting 8A1)
- ATP10A (ATPase phospholipid transporting 10A (putative))
- PLCXD1 (phosphatidylinositol specific phospholipase C X domain containing 1)
- PITPNA (phosphatidylinositol transfer protein alpha)
- ATP8B4 (ATPase phospholipid transporting 8B4 (putative))
- PIGA (phosphatidylinositol glycan anchor biosynthesis class A)
- PIGX (phosphatidylinositol glycan anchor biosynthesis class X)
- PLEKHA8 (pleckstrin homology domain containing A8)
- PIGV (phosphatidylinositol glycan anchor biosynthesis class V)
- ATP11C (ATPase phospholipid transporting 11C (ATP11C blood group))
- PLCB1 (phospholipase C beta 1)
- PITPNM2 (phosphatidylinositol transfer protein membrane associated 2)
- PLCB4 (phospholipase C beta 4)
- PIGM (phosphatidylinositol glycan anchor biosynthesis class M)
- PTEN (phosphatase and tensin homolog)
- PIP4P1 (phosphatidylinositol-4,5-bisphosphate 4-phosphatase 1)
- PIP4P2 (phosphatidylinositol-4,5-bisphosphate 4-phosphatase 2)
- ATP9A (ATPase phospholipid transporting 9A)
- PREX1 (phosphatidylinositol-3,4,5-trisphosphate dependent Rac exchange factor 1)
- ATP8B1 (ATPase phospholipid transporting 8B1)
- PISD (phosphatidylserine decarboxylase)
- ASAP1 (ArfGAP with SH3 domain, ankyrin repeat and PH domain 1)
- ATP8B3 (ATPase phospholipid transporting 8B3)
- PLSCR1 (phospholipid scramblase 1)
- PIGU (phosphatidylinositol glycan anchor biosynthesis class U)
- PLCE1 (phospholipase C epsilon 1)
- PLSCR5 (phospholipid scramblase family member 5)
- INPP5D (inositol polyphosphate-5-phosphatase D)
- PITPNM3 (PITPNM family member 3)
- PIGZ (phosphatidylinositol glycan anchor biosynthesis class Z (Gwada blood group))
- PITPNM1 (phosphatidylinositol transfer protein membrane associated 1)
- PLSCR4 (phospholipid scramblase 4)
- PLCZ1 (phospholipase C zeta 1)
- PLCD3 (phospholipase C delta 3)
- PIGQ (phosphatidylinositol glycan anchor biosynthesis class Q)
- PLCXD2 (phosphatidylinositol specific phospholipase C X domain containing 2)
- PIGY (phosphatidylinositol glycan anchor biosynthesis class Y)
- PIGL (phosphatidylinositol glycan anchor biosynthesis class L)
- INPPL1 (inositol polyphosphate phosphatase like 1)
- PLCH1 (phospholipase C eta 1)
- PIGT (phosphatidylinositol glycan anchor biosynthesis class T)
- PLCB3 (phospholipase C beta 3)
- PIK3CG (phosphatidylinositol-4,5-bisphosphate 3-kinase catalytic subunit gamma)
- PLCG1 (phospholipase C gamma 1)
- ATP10D (ATPase phospholipid transporting 10D (putative))
- PIGW (phosphatidylinositol glycan anchor biosynthesis class W)
- PIGB (phosphatidylinositol glycan anchor biosynthesis class B)
- PLCD1 (phospholipase C delta 1)
- TPTE2 (transmembrane phosphoinositide 3-phosphatase and tensin homolog 2)
- ATP8A2 (ATPase phospholipid transporting 8A2)
- PITPNC1 (phosphatidylinositol transfer protein cytoplasmic 1)
- ACAP1 (ArfGAP with coiled-coil, ankyrin repeat and PH domains 1)
- PIGF (phosphatidylinositol glycan anchor biosynthesis class F)
- ATP11A (ATPase phospholipid transporting 11A)
- PIGS (phosphatidylinositol glycan anchor biosynthesis class S)
- ATP8B2 (ATPase phospholipid transporting 8B2)
- PLSCR2 (phospholipid scramblase 2)
- PIGH (phosphatidylinositol glycan anchor biosynthesis class H)
- PLCXD3 (phosphatidylinositol specific phospholipase C X domain containing 3)
- PIK3CB (phosphatidylinositol-4,5-bisphosphate 3-kinase catalytic subunit beta)
- PIGO (phosphatidylinositol glycan anchor biosynthesis class O)
- ATP10B (ATPase phospholipid transporting 10B (putative))
- PLCH2 (phospholipase C eta 2)
- PITPNB (phosphatidylinositol transfer protein beta)
- PIGN (phosphatidylinositol glycan anchor biosynthesis class N)
- PLCG2 (phospholipase C gamma 2)
- PLSCR3 (phospholipid scramblase 3)
- PIK3CD (phosphatidylinositol-4,5-bisphosphate 3-kinase catalytic subunit delta)
- PIK3CA (phosphatidylinositol-4,5-bisphosphate 3-kinase catalytic subunit alpha)
- ATP11B (ATPase phospholipid transporting 11B (putative))

Gene set: PIP2(16:0/20:2(11Z,14Z))
Link: http://www.hmdb.ca/metabolites/HMDB10040
